GO term: insulin metabolic process
Species: Macaca mulatta
Database: Gene Ontology annotations
Description: The chemical reactions and pathways involving insulin.
Identifier: GO:1901142
Synonyms: insulin metabolism
Parent terms: is a protein metabolic process
Child terms with annotated genes: insulin processing (5); insulin catabolic process (4)
Aspect: biological process
Evidence codes: IEA electronic annotation

Genes annotated directly (2):
- IDE (insulin degrading enzyme): involved in, IEA
- ERN1 (endoplasmic reticulum to nucleus signaling 1): involved in, IEA

Further genes annotated to more specific terms (8):
- A0A5F7ZDX7
- A0A5F7ZSB2
- LOC106992406
- P4HB (prolyl 4-hydroxylase subunit beta)
- PCSK1 (proprotein convertase subtilisin/kexin type 1)
- PCSK2 (proprotein convertase subtilisin/kexin type 2)
- SLC30A8 (solute carrier family 30 member 8)
- YIPF5 (Yip1 domain family member 5)
